DLX6-AS1 (Homo sapiens): relations recorded in curated interaction databases

DLX6-AS1 interacts with CDC23 (BioGRID) [PMID 25416956]; GOLGA2 (BioGRID) [PMID 25416956].